JUND
Homo sapiens, miEAA, NPInter mature

microRNAs (46):
hsa-miR-1207-3p hsa-miR-1236-3p hsa-miR-125b-2-3p hsa-miR-1304-5p hsa-miR-1321 hsa-miR-135a-3p hsa-miR-141-3p hsa-miR-149-3p hsa-miR-186-3p hsa-miR-2116-3p hsa-miR-22-3p hsa-miR-25-3p hsa-miR-26b-3p hsa-miR-302b-3p hsa-miR-302d-3p hsa-miR-3144-3p hsa-miR-3180-3p hsa-miR-3196 hsa-miR-375-3p hsa-miR-485-3p hsa-miR-486-3p hsa-miR-494-3p hsa-miR-497-3p hsa-miR-505-3p hsa-miR-513b-5p
hsa-miR-515-3p hsa-miR-545-3p hsa-miR-548a-5p hsa-miR-548b-3p hsa-miR-548c-3p hsa-miR-548d-3p hsa-miR-548h-5p hsa-miR-548i hsa-miR-548j-5p hsa-miR-548n hsa-miR-548t-5p hsa-miR-548w hsa-miR-548x-3p hsa-miR-559 hsa-miR-570-3p hsa-miR-589-3p hsa-miR-660-5p hsa-miR-6884-5p hsa-miR-939-5p hsa-miR-940 hsa-miR-942-5p
